SUDHL10
Homo sapiens, Harmonizome dataset DepMap CRISPR Gene Dependency

Link: https://depmap.org/portal/cell_line/ACH-000271
Set type: cell line
Association: gene-cell line associations by sensitivity of cell line to gene knockdown
Measurement: relative cell proliferation

Genes (1198):
PNMA3, NCOA7, NIN, ARHGEF6, AFF2, TBC1D14, SASH3, SPRY3, VAMP7, LPIN1, MBNL3, ATP11C, MTMR1, AGPAT3, MAMLD1, STRBP, ELMO1, FANCB, ERMP1, XPNPEP2, MTCP1, TSC22D4, ILDR1, JADE1, PNCK,
RAB39B, CD99L2, SLC12A9, WAS, GPR107, KCNQ5, PLAC1, ZNF280C, DOCK8, AVPR2, IGSF1, PNMA5, RAC2, RHD, DUSP9, GIT2, IDH3G, DIP2A, PSIP1, CLPTM1, BLTP1, EXOC6, ADIPOR2, FMR1NB, MPP1,
CTAG2, MSMO1, GABRQ, SFXN1, FHL1, FOCAD, PLEKHO2, TMEM185A, IRF8, GPX3, AEBP2, DOCK2, JADE2, PGAM2, FNIP1, MYOZ3, BTN2A1, HPR, NDRG3, ARFGAP2, ABHD16A, NADK, PLXNB3, RAB5IF, SGMS1,
GPR12, LDLRAP1, GAPVD1, PITPNB, GDI1, FCHO1, MAGEC3, OXT, PLOD1, BRS3, RASGRP3, MAP7D3, STK4, SSMEM1, RENBP, KCNAB2, MUC12, MAGEA11, CISD2, TENM1, LOC105375355, GPR119, PRRT4, RNF19A, USP26,
SATB1, RTL8C, MTM1, ZFP92, ARFIP1, ZNF639, SLC38A1, OCRL, SMARCA1, VGLL1, PGRMC2, ZFP37, SRPK1, FCRL6, ITSN2, NCKAP1L, MLNR, RALA, BOLA1, SCLY, RASGRP1, HS3ST3A1, NYAP1, DNAJC3, TMEM147,
VSNL1, GNAI2, PIKFYVE, RASAL3, DENND4A, TCF12, CNKSR3, PDE7A, CTBP1, NCLN, WDR20, MXRA8, PRRT3, SYK, TBC1D17, ZP3, NACAD, CYRIB, ARMH3, GCLC, SLC52A2, DENND10, MED13, ALPG, CORO1A,
SNCB, DMXL1, TESC, AIMP2, USP22, RAB14, IFITM5, SRPK3, IFNGR2, AKT2, MYL5, MFSD2A, HSD3B7, H2BC10, MBD2, CLK3, CHAT, SCGB3A1, IPMK, FYN, CNGA2, PAOX, SLC25A15, IKZF1, CCDC32,
TCF3, MEF2B, HIP1R, AGPAT1, KRTAP19-7, GOLPH3L, CBFA2T3, GPAT4, DCP1B, PEDS1, TSPAN33, BCL6, CCDC47, COA4, ITGAE, STRADB, GAL3ST2, RBM38, A1BG, MEF2C, AZGP1, TNFSF12, LFNG, CYTH1, SWAP70,
FLNA, CAMTA2, RAB3GAP2, CMTR2, PAX5, LPCAT3, HS6ST2, FLVCR1, PRKCH, OTUD7B, IKZF3, ANKRD6, TMEM187, ELF1, FIGNL1, LTAP1, ZNF783, GPC3, ALG9, TMEM200C, USP6NL, ERCC1, HACD2, PHF19, OGFOD2,
DNASE1L1, GNG7, TFDP3, TMPRSS3, ZBTB5, FBXO40, GOLGA3, PPP1R21, PPIL3, SLC9A1, CD19, TFR2, ATXN7, POU2AF1, CACNA1C, ING5, FBRSL1, ARL1, EPN1, TXNDC5, ABCC5, RLN2, SLC25A14, CD79A, SREBF2,
MAN1B1, SLC10A3, DTX4, FAM3A, TRIM68, AP2A1, BORCS8, IDI1, PFKL, DRD4, ABHD5, MAGEA8, MLLT1, PRSS53, FASTK, UBR7, SAFB2, IL9R, SPRN, TMEM222, FSCN3, FLNC, EBF1, TBC1D5, SMLR1,
SUCLG1, ATF6, TCAF1, TMEM41A, CNOT4, CD79B, LAMP1, ALDH6A1, ADAMTSL4, COMMD4, ECHS1, HPRT1, SKIC3, RAB33A, SYNJ1, HTRA2, ITLN1, PIK3CD, GSS, APC2, VIPAS39, COQ10B, XIAP, TAF11, GCSAML,
RBFA, SNORC, CFI, TRARG1, FIRRM, FER1L6, PHKG2, ZBTB2, KCTD5, ZNF142, ELF4, OSBPL9, NSD2, ANKH, BATF2, MAN1A2, PTPRCAP, LRP8, TMEM259, IL17RE, MAN2B2, DNAJB8, FCHSD2, GNB1, ARHGAP36,
SH3GL1, TMLHE, EZH2, PCYT2, SLC66A1, ATP2B3, ZNF250, P2RX2, SUPT7L, CCDC27, PADI3, MAN2A2, ZNF592, LDLRAD4, HLA-A, BBOF1, TMEM109, GABPB2, B3GNT2, THAP3, CAMK1, FHOD3, DDX39A, UBE2K, SLC5A4,
RAB42, SURF1, RUBCN, EPHA10, MR1, EIPR1, PPOX, DIO3, REST, COL9A2, HBS1L, SKIC2, SLC9A3, CST1, RER1, LRRC4, FLCN, FGD3, BCKDK, SRM, SLC16A6, BLVRA, GPER1, CT55, WASF2,
FANCA, ACSL4, IFNAR2, MAF1, MAGEA1, DENND3, NEU1, RAB43, CRYAA, MNT, UROS, CELA2A, ALG3, MIOX, ABHD18, STUB1, MRPL52, ANO7, MMP23B, PASK, AADACL2, PDXK, ATL3, NPEPL1, H4C4,
RPS6KA1, IKBKG, SLC2A7, ICMT, TCTN1, BAZ2A, SAXO5, ATOX1, TECTA, AKAP12, DMRTC2, CALCRL, DENND1A, HSPA6, ADAMTS13, OCM2, COX14, CXCL1, DHX29, HIC2, RAB34, NCAN, H4C9, CNOT10, BLOC1S5,
PSG5, PLEKHB1, MECP2, NLRP5, ANKRD65, CST4, RFXANK, RAB5C, CCDC71L, GPRC6A, UBE2T, CFB, CDRT15, USF1, FANCC, BSG, CYB5D2, MEST, MBLAC1, OAZ1, SAMD11, CRLF3, DNPEP, MYZAP, FANCL,
POU4F3, MFF, SCML4, ZSWIM3, ARHGDIB, ASIC3, TWSG1, CSK, CAMSAP3, DMRT1, MORF4L1, SP100, RRH, TRERF1, MAD1L1, SCT, PRR14, G6PD, AP4M1, TMEM116, RBM26, EIF2AK4, EMILIN2, JAG2, WDR59,
HAX1, STXBP2, NUP37, SUCLA2, EMC10, BRIP1, LYSMD1, LAPTM5, DUS3L, GALNT8, RLF, HLA-DOB, FDFT1, NOMO2, RGS10, FANCD2, FANCE, KDM5C, SUPT20H, MARVELD2, ZIC3, UBE2J2, CWF19L1, SLC25A1, ATP11A,
ODAM, AGFG1, RERE, RBBP9, ZNF425, CIART, SLC71A1, LRRC56, RALGPS2, TBL2, SLF1, PLA2G2F, ADRB1, WDR83OS, PTCH2, FOXO1, C3orf70, GIGYF2, EIF4H, ESPN, ABCD4, RNF144B, LSS, AQP12B, ANO9,
CSRNP3, PRKAB2, FRMD1, CRELD1, CEP350, RASAL1, IREB2, SPATC1L, NR2C2, DNER, ACR, UNK, PICK1, CRYZL1, PLXNA3, WASHC5, EMC2, POTED, EFHD1, JTB, STT3B, C1orf56, PCARE, GRHPR, DOT1L,
DRC10, TBC1D20, SMPD4, MUL1, ACAP3, ZNF532, SFN, HEATR5B, HPDL, SLC16A1, CALU, DDR1, PIDD1, PSMB8, ARL8B, ATRAID, KXD1, CLIC2, CLEC16A, FGFR1OP2, SLC45A4, NHSL3, PAK2, BTBD7, ATP13A1,
RAB13, SLC12A4, TTC7A, ZNF629, ST6GALNAC2, CRHR2, DCAF15, RFWD3, CHN1, TM6SF2, NIM1K, PROP1, SLC17A2, RAD50, SMIM10, H1-5, VKORC1L1, IFT172, SPTLC2, SH2D1A, TMEM106C, STRADA, TMCC1, TRIM50, TMX1,
SLC49A3, MPV17, RNF223, CDCA4, CLPB, SLC1A5, VAMP3, CCNT1, FRMD7, B4GALT3, UBL7, APTX, AMFR, EIF4E2, BRPF1, MTA2, DSG1, GNG4, LHFPL5, LAMTOR1, SAXO4, CPOX, STK11, MBNL1, CNOT11,
ZNF668, PHRF1, ESAM, SLIRP, MAPRE3, F8, PLA2G12A, TMEM273, PROZ, CUX1, CSRP2, TUBA3C, UVRAG, H2BC14, ZNF789, ANKRD40, RAB35, RASSF7, VAV1, FANCI, FAM185A, GNA11, TNFRSF8, MGAT2, ALKBH4,
ARHGAP22, TRPM2, PDPR, TKTL1, IQCB1, VPS26A, ALDH18A1, KCNK9, TBX6, CHST3, ITM2C, PAPPA2, UNC119, UNC45A, PACS2, KIAA2013, MTF1, ANKDD1A, VPS39, PQBP1, HIC1, EGF, CFAP70, BET1L, PPCS,
CMTM6, PCDHA1, MTFR1L, AK2, GCKR, CA14, APRT, ZFAT, SERHL2, ANKRD13B, ZNF322, AK3, AHNAK2, TRIM13, CTSK, RANBP3, SETDB2, YPEL3, TOMM70, KAT7, UBE2G2, DHX35, AGPAT5, EEF1D, ABHD17A,
LGALS9, GPATCH8, ENAM, RAB40B, ZKSCAN1, TP53I3, CCDC22, SBSN, ZMIZ2, IGF2, ZCCHC24, CS, PCDHB16, MED23, CUX2, MTCH2, ILKAP, CRYGS, NOS1, DPEP2, SCRIB, KDSR, PRUNE1, NFKBIB, ITPK1,
DGKD, PGP, PDLIM3, MATR3, SEMA4G, PIGZ, CCDC144A, SLC39A4, ECM1, LRBA, MPHOSPH6, FASTKD5, TMIGD1, MYL10, CNPY4, GCC2, PPM1M, INF2, BOK, ACTR5, NAA38, ORC2, TAS1R3, CORO6, SIRT1,
LBX1, EMC6, ENSA, EED, MLLT11, UBE2E1, ARF6, AGO3, COX15, SPRING1, BOD1L2, ATXN7L3, CCDC17, PEBP1, TOP3B, F7, SCRG1, CCND3, AMH, FGF13, PLEKHN1, DHRS7B, HK2, AVIL, SLC35A2,
PAFAH2, TEKT2, SFI1, HILPDA, CCM2, KLHL29, TADA2B, ZNF608, F11, MGAT1, SP3, FH, POM121, STX1B, FAAP100, MRPL44, CPTP, HADHA, GATB, PUDP, GATC, MYL11, VANGL2, GADD45B, MED16,
TRPV3, UBE4B, MIP, ALG5, KLHL10, IDUA, AGPAT2, FAM25A, CPLX1, ANXA9, HABP2, CATSPER2, DTX1, NAA60, PRND, ETS1, DDX19A, PICALM, ATP5MC2, GATA4, USP21, TMEM214, AMOTL1, ARID1A, GNG10,
WSCD2, KCNJ10, HCLS1, TRIM41, SMIM9, PXMP2, IL17C, PRXL2A, CAPN14, MRPL22, HDGF, STRA8, ATP2B1, EIF3K, SENP5, H2BC17, GOLGA1, DLAT, NEU2, AMPH, SLC25A44, RAB5B, SLC7A1, GLS, EPHB2,
GALE, PRSS8, OGDHL, CERS2, PSG3, RNASEH1, AVEN, SNX3, SEMA6C, ADAMTS4, RNF224, ABCB9, LTBP1, ZNF84, TMEM121, MRPS33, SH2D5, TMEM38B, PPP6R1, NT5DC1, ABCG4, CCNF, SHKBP1, KDM3B, AHRR,
TTBK2, ABLIM3, KHDC4, BCAP31, GRK3, DLEU7, CHKA, TMEM179, TMED8, COX16, OTUB1, DNAJC19, ZBTB22, CATIP, KLHL6, MIGA2, VPS50, TIGD5, TIPE2, GSDME, ESD, ATP1B3, AP3M1, SIK2, ZBTB7A,
SCO2, SCNN1D, APPL2, CDC50A, CDHR2, BCAN, KEAP1, GLB1, VPS53, MAZ, SMARCD2, KANK1, ZMYND8, RABIF, ATG12, CDCP1, CDIN1, GZMM, DAGLB, EFEMP2, CHCHD3, UBXN11, COG6, ARHGAP39, TNFRSF4,
DARS2, SMARCC1, LIMCH1, CSTF2, SACK1F, HNRNPD, PLD2, TRUB2, MICALL2, AP1M1, PEAR1, ZNF236, FLNB, CFAP58, DHRS13, CAB39, YTHDF2, EIF5AL1, ALDH1A3, VPREB1, TRIM54, TRIM55, THAP4, FAM149A, CEP170B,
H3C7, PDHB, SERPINE2, CACYBP, WIPF1, APOA1, FLAD1, TRIM28, ERGIC1, SLA2, ZNF655, KCNK12, PGGHG, PDSS2, CTSS, SLC13A4, JPH3, STK25, ST3GAL1, YME1L1, PTDSS1, NTSR1, ALDH2, MUC20, DCLRE1A,
CLCNKB, KRTAP19-2, SLC5A6, NMNAT1, PDSS1, TSFM, TMC2, CASKIN2, TSKU, AURKAIP1, MLLT6, ITPRIP, SLC28A1, N4BP3, CMIP, CRIP2, STRIP1, SULF2, SCRT1, TADA1, RRAD, ATP8A1, TAF13, SLC25A38, ATP13A2,
SGK2, AGK, TMEM201, H1-4, MMD2, SGSM2, EXOC7, TUFM, CLSTN1, WDFY4, GPC4, CCNC, CD109, ERC2, AKAP11, DENND4B, MAGT1, TMC6, B4GALNT4, TADA3, CYB5B, NPNT, LIG1, CPA4, MRPS17,
SLC18A3, MRPL54, ZNF746, TEDC1, NLRP9, ZNF891, MRPL46, TET3, PKD1L1, MRPL51, UNCX, CNNM2, GRTP1, SNAI3, COX10, GATD1, FANCF, TEFM, WBP4, LRRIQ4, CAMK2A, PDIA4, ZDHHC9, ACSL1, IL17RC,
TMEM175, CDS2, DCAF8, ARPC1B, XPNPEP3, HYDIN, BORCS7, BGN, YJEFN3, ORM2, TRAPPC9, ASIC1, EIF3L, MEN1, GLTP, OSBPL7, PTP4A2, PCYOX1L, RGCC, CIDEC, NECTIN1, BNIPL, SCAMP5, MIB2, S100A1,
DOLK, UGT1A1, WASHC4, RHOBTB2, NOD1, KBTBD8, H2AC11, GPR32, ACACA, MFSD6, CEPT1, GRIPAP1, TMOD4, YIPF3, SNN, SLITRK2, MTHFD1, LHX1, NKG7, UBALD2, DHODH, KIF1C, HSD17B12, ZNF101, RELB,
ZNF251, MRPS18C, ACTRT1, ZNF398, ICA1, CDKN2B, KRT37, PI4KB, RRAGC, SPHK2, SGSM3, AKR7A3, GET4, MAPKAP1, UBA6, CD48, HDAC1, NFKB1, ARSA, R3HDM1, MRPL11, GBA1, TAF6L, C10orf88, MRPL47,
NIPAL4, RAB18, CXXC1, BEST4, BAHD1, GSDMD, CCDC136, OLA1, C1QTNF6, WIPI1, ELOF1, RAB30, SLC7A5, SDHAF2, PARP1, HEMK2, SSH2, ELOVL1, ALG12, STAG2, SLC16A14, ACOT13, VIL1, SPACDR, NPC1L1,
SDHA, CELA3B, NEU4, SUSD3, TFAP4, PRSS3, ZNF584, TAPBP, POU2AF2, ABRAXAS1, YLPM1, LNX1, COL11A2, IKZF5, CD300C, HNRNPAB, P2RX1, TAF5L, NARS2, ALPI, GRK5, PLCD4, G3BP1, MOB1A, AP1G1,
P2RY14, SACK1A, COX4I1, UBE2L6, SCARB1, NFRKB, NONO, CIZ1, TFG, ZFYVE21, TMEM184A, SFRP4, ZFR, MMGT1, BLOC1S1, NAA30, TMEM51, SDHAF1, TP53I13, MRPS9, CFAP119, DCDC2, BIRC6
